pm2R
Caenorhabditis elegans, WormBase anatomy annotations

Pharyngeal muscle cell

Identifier: WBbt:0004329
Parent terms: is a pm2 precursor

Genes expressed here (2):
- ceh-2 (Homeobox protein ceh-2): WBPaper00005973
- dbl-1 (Protein dbl-1): WBPaper00003401
